# Pancreatic stellate cell, Pancreas

Organism: Homo sapiens
Source: CellMarker 2.0
Tissue: Pancreas
Condition: normal

Marker genes (1):
- COL1A2 (collagen type I alpha 2 chain): experiment (PMID 30865899)

Cell Ontology: CL:0002410
Papers: Single-Cell Heterogeneity Analysis and CRISPR Screen Identify Key β-Cell-Specific Disease Genes. Cell reports 2019 (PMID 30865899)
